Organism: Saccharomyces cerevisiae
Source: YeastEnrichr library GO Biological Process 2018
Set type: genes annotated to a Gene Ontology biological process

Genes (48):
- NUP85 (Nup85p)
- MEX67 (Mex67p)
- RNA1 (GTPase-activating protein RNA1)
- SSB2 (Hsp70 family ATPase SSB2)
- LTV1 (ribosome biogenesis protein LTV1)
- NUP159 (FG-nucleoporin NUP159)
- YRB2 (Yrb2p)
- RIX1 (Rix1p)
- MTR2 (Mtr2p)
- LSG1 (ribosome biogenesis GTPase LSG1)
- RPF1 (rRNA-binding ribosome biosynthesis protein RPF1)
- TIF6 (translation initiation factor 6)
- ECM1 (Ecm1p)
- RIX7 (putative AAA family ATPase RIX7)
- RPS3 (40S ribosomal protein uS3 RPS3)
- NUP49 (FG-nucleoporin NUP49)
- JJJ1 (Jjj1p)
- ZUO1 (zuotin)
- LOC1 (Loc1p)
- RLI1 (Fe-S cluster-binding ribosome biosynthesis protein)
- GSP1 (Ran GTPase GSP1)
- SLX9 (Slx9p)
- GSP2 (Ran GTPase GSP2)
- ARB1 (ATP-binding cassette family ATPase ARB1)
- SRM1 (Ran guanyl-nucleotide exchange factor)
- SSB1 (Hsp70 family ATPase SSB1)
- NOG2 (putative GTPase NOG2)
- NOG1 (putative GTPase NOG1)
- NMD3 (ribosome-binding protein NMD3)
- NIC96 (linker nucleoporin NIC96)
- BUD20 (Bud20p)
- NUP1 (FG-nucleoporin NUP1)
- RPL40B (ubiquitin-60S ribosomal protein eL40 RPL40B fusion protein)
- NUP116 (FG-nucleoporin NUP116)
- NUP120 (Nup120p)
- NUG1 (RNA-binding GTPase NUG1)
- YAR1 (Yar1p)
- BUD23 (18S rRNA (guanine1575-N7)-methyltransferase)
- RPL40A (ubiquitin-60S ribosomal protein eL40 RPL40A fusion protein)
- CRM1 (exportin CRM1)
- RRS1 (ribosome biogenesis protein RRS1)
- NUP82 (linker nucleoporin NUP82)
- BCP1 (protein-transporting protein BCP1)
- NOP9 (RNA-binding RNA processing protein NOP9)
- NSP1 (FG-nucleoporin NSP1)
- ARX1 (putative hydrolase)
- NOP53 (Nop53p)
- SDA1 (Sda1p)

Gene set: ribosomal subunit export from nucleus (GO:0000054)
